Set: Cancer Stem cell:Uterus
Species: Homo sapiens
Database: Enrichr library CellMarker Augmented 2021
Set type: marker genes of a cell type
Resource: http://biocc.hrbmu.edu.cn/CellMarker/

Genes (97):
TM4SF1 SH3D19 EGFR DLC1 OSMR ATP8B1 MAST4 ARHGEF15 MALL FMOD HSPG2 SYTL4 MMRN2 KDR CAV1 CCDC80 CLEC14A MXRA5 PALMD EPAS1 S100A16 FBN1 TEK PLA2R1 ARHGAP29
SELE UACA COL16A1 ERG CFI COL3A1 MYCT1 PLAT MYLK THSD4 TIMP3 C1QTNF5 TANC1 FZD4 PPFIBP1 NFIB NTN4 ITGA2 VWF EFEMP1 LAMA3 COL12A1 IL33 ABI3BP POSTN
FAM114A1 ADGRF5 IGFBP7 PLSCR4 CDH5 CRIM1 DCN RBMS2 PTPN14 CFH TNS2 CAV2 TINAGL1 YAP1 DOCK1 EHD2 C1S LUM TM4SF18 SHROOM4 FBLIM1 EMP1 KIAA1217 LAMA4 FSTL1
RHOJ PTPRB ADGRL4 LOX ARHGEF28 PARD3B NPAS2 PARVA WWTR1 SRPX2 AFAP1L1 SOX17 MECOM NNMT ECSCR COL4A1 ROBO4 EMCN MGP BGN SLCO2A1 CD34
